Organism: Homo sapiens
Source: Enrichr library BioPlanet 2019
Set type: genes taking part in a curated pathway
Resource: https://tripod.nih.gov/bioplanet/

Genes (11):
CPLX1 MAOA RAB3A RIMS1 SLC18A2 SLC22A2 SNAP25 STX1A STXBP1 SYT1 VAMP2

Gene set: Norepinephrine neurotransmitter release cycle
